NR2C2 (nuclear receptor subfamily 2 group C member 2)
Homo sapiens, ChEA3 tissue library, endocrine glands

Content: genes co-expressed with the factor in samples of this tissue

Co-expressed genes (300):
USP34, ZMYM2, ZNF507, PHIP, MRTFB, ATXN1, RP11-632K20.7, NF1, MAP3K2, BLTP1, RALGAPA1, DMXL1, TASOR, ARID1B, DENND4C, NIPBL, VPS13D, DOCK1, NKTR, HECTD4, MON2, DDX17, RANBP2, BIRC6, ZSCAN30,
MYO9A, DDHD1, RAB11FIP1P1, VPS13C, MTR, HECTD1, UTRN, RALGAPA2, AFF1, SETX, PCM1, KDM4C, RAPGEF2, CPLANE1, ERCC6, ZNF471, FGD6, ALMS1, MYCBP2, FER, CHD6, CAPN7, RALGAPB, RAPH1, SETBP1,
MED13L, KIAA1671, CLIP4, PIKFYVE, CFLAR, FAN1, PATJ, SPEN, UBR3, MDN1, SLC5A3, BBS9, KIAA0825, MACF1, LCLAT1, DOP1A, ZBTB44, FCHO2, PBRM1, HERC1, DDX60L, ZNF638, DENND11, CDK13, SMAD4,
AKAP11, RABGAP1L, GOLGB1, ZNF91, ZDHHC21, DYRK1A, NOPCHAP1, ALPK1, MPDZ, LRBA, AP1G1, B4GALNT2, ZNF740, AFDN, CEP192, RREB1, SETD5, SYNE2, ZNF84, SPTLC3, KMT2A, TBL1XR1, ZXDC, HUWE1, CNOT1,
AP000769.1, DIDO1, ERVW-1, RP11-677M14.6, SPG11, RELCH, CBX5, TRRAP, PPP6R3, TASOR2, VPS13A, BPTF, KMT2C, ZYG11B, ZFYVE9, WDR7, WDFY3, FBXO42, EIF4B, ZNF621, ZNF772, USP9X, SZT2, AC007000.10, AKAP13,
DOCK11, CTD-2553L13.7, MKRN5P, NSD1, RUFY3, DOCK5, BICRAL, SP1, TIGD1, AHNAK, LNPEP, SASH1, AC124312.1, GFPT1, NPHP4, AGAP1, OMG, DICER1, GSK3B, RP11-124L9.2, LRIG3, HTT, MIB1, TRIM33, FBXL4,
MAP3K1, FBXO15, TENT2, ZNF148, KLC1, NFIA, ATM, TRPS1, HIPK3, MAML2, TNKS, MCTP2, SEMA4D, ZBTB20, FNDC3A, CFAP69, HEG1, UBN2, SCAF11, RP11-317B17.4, RNF169, BMP2KL, TNRC6B, ACOX1, RANBP17,
PTPRS, ZNF514, USP53, SMAD2, RP13-36G14.3, TRIM2, RABGAP1, SIN3A, TANC1, FAT4, AC003989.4, FCRL5, SHPRH, CRYBG3, ITPR3, ITSN2, PTPN13, CATSPERE, EFCAB13, ASAP2, TARBP1, ATP1B1P1, PHB1P6, UVSSA, ADAM32,
DOCK3, PARP14, THADA, PTPRM, CLN5, POGZ, REV1, N4BP2L2, BRD10, EFCAB6, ILF2P1, TUT4, FNBP1L, EGFR, HTR1DP1, EDEM1, SLC22A25, RPAP2, APOL4, MYO5C, SORL1, DMXL2, NR3C2, EFHC1, BMPR1A,
PHF3, CDK12, WDR33, SACK1B, ABLIM1, AKT3, ZNF721, YEATS2, CLDN20, PIK3R4, BAZ2B, CCNL2P1, CEP128, AC006994.1, RP11-835E18.4, NMNAT1P1, CTNND1, HIPK1, UBE3A, CUBN, ZNF37A, UBE2CP1, AVL9, ZNF41, DCDC2B,
DMTF1, MLLT10, INTU, ZNF460, FNTA, AC005042.2, DIS3, FRK, DYNC1H1, RP11-289A15.1, SMG1P1, CREBBP, RP11-848G14.5, YBX1P3, KANSL1, RP5-1041C10.3, GPCPD1, ZNF516, PUM2, NBAS, KLF13, MLH3, NEK1, AAK1, DNAJC10,
VPS8, COL4A3, SPTAN1, SLC2A3P2, CYP51A1P3, ATP9B, RPS26P21, POTEC, FOCAD, POLI, RP11-1264N5.1, ZNF770, GNPTAB, ZNF792, RP11-342L8.2, RP11-320P11.1, SNTB2, NCOR1, RP11-106E7.1, KMT2D, SFT2D2, DDX10P1, RBL2, NOTCH2, CLASP1
